MOB3C (Homo sapiens): relations recorded in MSigDB transcription factor motif sets

MOB3C has its expression controlled by PAX2; REL; RELA; REPIN1; SPI1; STAT3; TCF12; TCF3.